Transcription factor: PGR (progesterone receptor)
Species: Homo sapiens
Database: ChEA3 tissue library, lung
Content: genes co-expressed with the factor in samples of this tissue

Co-expressed genes (300):
ABCA6, PEAK1, ABCA9, DMD, PCDH15, ROBO2, COL6A6, STARD8, DIPK2B, EPB41L4A, ABCA8, KLF8, ABCC9, PRDM6, PREX2, NKD1, ITIH3, ASPA, NEGR1, STARD9, RP11-9J18.1, C1QTNF7, CACNB4, GSTM2, OR2A9P,
APOL4, ANKRD20A3P, ZNF37BP, VSTM4, CACNA1C, SPTLC3, SHROOM4, PLXDC2, HLA-L, TTC34, ITGA8, GRIA1, LSAMP, DYNAP, ACSM2A, ZSCAN30, JAM2, CAPS2, COL6A5, ZNF280D, XAF1, WTIP, GOLGA8N, CLN5, GBP4,
IGSF10, LRRC7, FGD5, SCART1, GUCY1A2, RGSL1, CC2D2B, REV3L, ZNF445, CFAP69, CECR7, GADL1, ANKRD20A8P, KCNC4, SCN7A, SLC22A25, LIMD1, ERVW-1, RP11-726G1.1, ZNF471, DCC, CASP10, PTPRQ, ZC3H11D, ALPK1,
FAM47E, LINC02898, C4BPB, ZNF519, STK33, ZNF493, CYP46A1, TNR, ERVFRD-1, FAM90A12, ZNF662, ACOT11, RP11-153M7.3, CCDC125, ADAMTSL3, MYLK3, SETMAR, LARGE1, HTRA4, ARMCX4, AL023806.1, TTC6, KCNB1, UNC80, HMCN2,
B4GALNT2, SULT1C5P, FAM153B, IGFL4, RDH16, ITIH5, FER, EPPIN, AP002962.1, CCDC169, TECRL, EFCAB6, AGO3, RBMS3, EFCAB3, SLIT3, OR11A1, COLEC12, UNC13C, NXNL2, ARHGAP28, PTPRB, UTS2B, ZNF670-ZNF695, INTU,
GLIPR1L2, CT476828.21, CT476828.5, NUTM2D, DNAH8, DUX4L26, FPGT-TNNI3K, FBXO15, FOXD4L5, RP11-402K9.1, RP5-1063M23.3, HTN1, ACADSB, STAB2, REDIC1, EYS, SCD5, ABI3BP, CCDC30, RP1-76C18.1, RP11-47I22.4, RGMA, POTEC, ADH1B, KCNN3,
HLA-DQA1, RP11-308D16.2, CYB5R4, CFLAR, LDHAL6CP, FGGY, CCDC122, CCDC148, DAAM2, TEX9, DUX4L19, VGLL3, AC008072.1, MYORG, SLC22A8, RP11-381O7.3, FGF13, DNM1P51, FAM135B, OR4A14P, ACACB, CYB5R5, LRRTM4, RP11-749H20.3, LRTM3,
ZNF224, ATXN3, RP11-526A4.1, MMRN2, PATE4, KCNJ15, ABCA10, ANKRD30BP2, CTD-2554C21.2, RGS5, POLR1HASP, RP11-646I6.3, SLCO1A2, SYNE3, TBC1D29P, ROCK1P1, ADH4, FAM228B, CDC27P1, NHSL2, BMPR1A, TMEM212, USP33, SYT15, GTF2IRD2B,
SPATA6L, LMCD1, ZBTB37, TCP10L3, ARPIN, SRGAP2C, ODF2L, RP11-536C10.3, TMEM182, GHR, PARP15, DDHD1, HTN3, ASB3, TCTN1, PCDHA4, SSPN, MYH2, PRDM5, RPL3L, RP11-74M13.4, SHC4, PDE4DIP, MROH7, KPNA5,
CHMP1B2P, ATP10B, SZT2, SULT1B1, AQP7, MTRFR, ZDHHC15, CYP3A5, TTC7B, TBC1D32, ZFPM2, ZNF705G, INO80C, CUBN, PGBD2, ABAT, REXO1L1P, PGM5P2, FRY, ZEB2, KIAA1328, DCHS2, FAM241A, FAM221A, DLGAP2,
GARRE1, ZNF429, DPY19L2P2, SKINT1L, CHP2, GOLGA6A, CT476828.20, C8orf34, RP11-10O17.1, SHE, ZNF562, MGAT4C, SERPINA10, PGM5, VWF, CPN2, NAIP, ADAM32, KCNK3, DELEC1, PPIP5K2, OPHN1, ALG11, RASEF, SPP2,
TEX35, MTCO1P1, CNTN4, GSG1, LPA, ZNF423, DISP1, SCN10A, RP11-484L7.2, RPS6KA5, KLHL33, GYG2P1, TOGARAM2, SPON1, STK3, GOLGA8J, APOL6, RP11-307A17.2, TPTEP1, HECW2, USP17L11, OPRM1, LIFR, SEMA6A, BMP5
